RPL23AP32 (Homo sapiens): relations recorded in MSigDB transcription factor motif sets

RPL23AP32 has its expression controlled by REPIN1; TFAP4.